Organism: Homo sapiens
Source: Human Phenotype Ontology gene annotations

Genes with this phenotype in their diseases (7):
- GREM1 (gremlin 1, DAN family BMP antagonist): Hereditary mixed polyposis syndrome (ORPHA:157794, very rare)
- CTNNB1 (catenin beta 1): Desmoid tumor (ORPHA:873, very frequent)
- APC (APC regulator of Wnt signaling pathway): Desmoid tumor (ORPHA:873, very frequent); familial adenomatous polyposis 1 (OMIM:175100, 10%); 5q22 microdeletion syndrome (ORPHA:261584, occasional); 2 more
- BMPR1A (bone morphogenetic protein receptor type 1A): Hereditary mixed polyposis syndrome (ORPHA:157794, very rare)
- MUTYH (mutY DNA glycosylase): MUTYH-related polyposis (ORPHA:247798)
- SPRED1 (sprouty related EVH1 domain containing 1): Legius syndrome (ORPHA:137605, very rare)
- POT1 (protection of telomeres 1): tumor predisposition syndrome 3 (OMIM:615848)

Phenotype: Gastrointestinal desmoid tumor
Benign, slow-growing tumors without any metastatic potential. Despite their benign nature, they can damage nearby structures causing organ dysfunction. Histologically they resemble low-grade fibrosarcomas, but they are very locally aggressive and tend to recur even after complete resection. There is a tendency for recurrence in the setting of prior surgery and the most common localisation of these tumors is intraabdominal from smooth muscle cells of the instestine.
Identifier: HP:0100245
Synonyms: Gastrointestinal desmoid tumors; Gastrointestinal desmoid tumours
Parent terms: is a Neoplasm of the gastrointestinal tract; is a Desmoid tumor
